Pathway: Amplification of signal from the kinetochores
Species: Rattus norvegicus
Database: Reactome, Enrichment Map gene sets
Identifier: 10184405
Note: members projected from human orthologs

Genes (92):
Ahctf1, Aurkb, B9d2, Birc5, Bub1, Bub1b, Cdc20, Cdca8, Cenpa, Cenpc, Cenpe, Cenpf, Cenph, Cenpi, Cenpk, Cenpl, Cenpm, Cenpn, Cenpo, Cenpp, Cenpq, Cenpt, Cenpu, Ckap5, Clasp1,
Clasp2, Clip1, Dsn1, Dync1h1, Dync1i1, Dync1i2, Dync1li1, Dync1li2, Dynll1, Dynll2, Ercc6l, Incenp, Itgb3bp, Kif18a, Kif2a, Kif2b, Kif2c, Knl1, Kntc1, Mad1l1, Mad2l1, Mapre1, Mis12, Ndc80, Nde1,
Ndel1, Nsl1, Nudc, Nuf2, Nup107, Nup133, Nup160, Nup37, Nup43, Nup85, Nup98, Pafah1b1, Plk1, Pmf1, Ppp1cc, Ppp2ca, Ppp2cb, Ppp2r1a, Ppp2r1b, Ppp2r5a, Ppp2r5b, Ppp2r5c, Ppp2r5d, Ppp2r5e, Ranbp2,
Rangap1, Rcc2, Rps27, Sec13, Sgo1, Sgo2, Ska1, Ska2, Ska2l1, Spc24, Spc25, Spdl1, Taok1, Xpo1, Zw10, Zwilch, Zwint
